PKNOX2 (PBX/knotted 1 homeobox 2)
Homo sapiens, ChEA3 tissue library, brain

Content: genes co-expressed with the factor in samples of this tissue

Co-expressed genes (300):
KRTAP5-1, ANKRD30BL, GOLGA8A, TNRC18P1, CHD5, RP1-130L23.1, SLC22A8, SBF1P1, RP11-652G5.2, AC026369.1, IMPDH1P11, RP13-36G14.3, SLC22A24, CTD-2146O16.1, GRM7, GPS2P2, RP11-216M21.1, MUC6, R3HDM1, FAM153B, ATXN3, CACNA1B, MFAP1P1, SATB2, CACNA1C,
MTUS2, FAM90A20, OR13J1, ZDHHC11B, USP17L24, USP17L25, USP17L26, JAKMIP3, FAM153A, YJEFN3, DLGAP2, RP5-926E3.1, AC017028.1, LST1, ANKRD24, TSPYL2, PLXNA4, RP11-185J20.2, NPIPB5, CIT, AP000438.4, USP17L2, SPTBN4, RP11-1212A22.1, PCLO,
CSMD1, KCNT1, SNX18P4, DNAH1, RP11-434C1.5, AL596220.1, NRG3, LRRK1, PCNT, RP11-118G23.4, TRANK1, RIMBP2, USP17L11, C4orf50, PKD1P5, HYDIN2, PRSS51, SZT2, MTND6P6, FLRT2, MICAL3, LOXHD1, CACNA1D, GRIN2B, RP11-10G15.4,
GOLGA8B, IGSF9B, TEX101, RP11-536C10.3, STUM, CCDC136, CCDC57, NOPCHAP1, AC007875.2, ZFHX3, RP11-797H7.1, CH17-472G23.4, SOX5, MEIS2, AC006427.2, KRT8P31, NAV2, AC004006.2, YLPM1, TSPAN7, HLA-V, ZBBX, DENND3, CCDC144BP, SMLR1,
MAGI2, RP11-146D12.6, RP11-327I22.3, TRPC5, KALRN, COL24A1, KIAA1328, CH17-431G21.1, UNC80, CHCHD3P2, CTB-127M13.1, CACNG8, CFAP46, BICDL1, SYCE1, USP17L22, DMAC1P1, RBPMS2P1, TRIM54, ADAM32, KCNB1, TRIM17, SMARCA2, KCNH5, GRIN1,
SNX18P8, SORCS3, EPB41L2, CCDC144A, TRIO, SAFB2, TSPOAP1, BDP1, USP17L7, SHANK2, CYP2A7, RP1-161N10.1, KRT8P15, AP3B2, AC068279.3, FAM153CP, CSMD2, TTN, RP11-452D2.2, RP11-293B7.1, PNPLA7, ERC2, AMMECR1LP1, SIAE, RP11-11N6.1,
RPL39P3, DSCAML1, CACNA1A, TRPS1, CCPG1, ACOT11, NETO1, KRT8P48, PLEKHG5, WNK2, DOCK3, RP11-1212A22.4, AC023283.1, KYNU, CACNA2D3, CES4A, RP11-441M10.1, ATP6V0CP1, FAM241A, CACNA1I, LRRC7, FBXO15, PTCH2, SCGB3A2, CCNL2P1,
NPIPB3, PPFIA2, AP000769.1, VPS53, CSPG4P12, MNMIP1, CNTN3, FAM228B, PPFIBP1, XAF1, VIPR1, SRRM3, KCTD10P1, CATSPER2, RYR1, FAM90A1, DRC4, NTRK3, SLC2A11, GRIK2, GARNL3, FMN1, PKD1P6, PRR9, NPIPA1,
CYP2E1, RP1-186E20.1, KMT2D, UHRF2P1, CICP4, B4GALNT2, LMTK3, PLCH2, PITPNM2, MROH1, GRIPAP1, LRFN5, ANK3, NPAS2, FAM50A, CYB5R4, AC018442.1, GOLGA6L5P, UNC13A, KRTAP5-2, NUTM2HP, MIPOL1, SH3RF3, LMO7, SYNE1,
RBM33, RP11-231C14.4, ADGRB1, RPAP2, TRPM2, ARHGAP21, KSR2, WASH5P, TMEM132B, ABCC8, JAKMIP1, TRIM9, SMG1, LRFN2, FRK, CFLAR, CCDC125, OR6L1P, CCDC61, MPRIP, RP1-125I3.4, TBC1D10C, NAV3, CCDC180, FAM90A15,
CCSER1, GXYLT1P3, RP11-958N24.1, UBAP1L, CYP46A1, ATP9B, MUC3A, XKR4, SMG1P7, RGPD8, RP11-459O16.7, MDN1, SOD2, NPIPB4, MLIP, PKD1P1, ZNF471, DNM1P51, ODF2L, INTU, FSIP2, ELOA3P, FAM135B, FAM90A11, NPAS4,
RTEL1, KNOP1P4, COX6CP15, ST8SIA5, MAST1, RP11-486B10.4, PDE4DIP, MTCYBP23, GPR61, DLGAP3, KCNH4, NBEA, HECTD4, RYR2, UNC79, HRNR, SNX32, DMD, PPIP5K1, HRH2, OTOGL, SYT7, HECW1, DPP6, KLRD1
